Organism: Mus musculus (genes given as human orthologs)
Source: Harmonizome dataset MPO Gene-Phenotype Associations
Set type: phenotype
Association: gene-phenotype associations from phenotyping studies of knockout mice
Measurement: association by various assays depending on phenotype

Genes (56):
SMAD3 LIG4 NUAK2 MSH6 POLE MSH2 TGFB1 PTEN APC B3GNT6 GNAI2 MDM2 ATP2C1 TFF1 TCF7 RASSF1 MLH1 GON4L SMAD4 SIRT2 A4GNT CDX2 LTBP4 MEN1 LZTS1
GPX7 SSBP2 DCC PER2 SMURF2 PPARD PTCH1 HTATIP2 NFE2L2 HELQ MSH3 NUDT1 STK11 MUC2 GAST CDKN2A TES ATP2A2 SGO1 NLRP6 TLR2 TNK1 BUB1B TPX2 KIT
CTNNB1 PAX6 IL10 TP53 PINX1 POLD1

Gene list: increased alimentary system tumor incidence
greater than the expected number of tumors originating in the alimentary system in a given population in a given time period (Mammalian Phenotype Ontology, MP_0010292)
Link: http://www.informatics.jax.org/searches/Phat.cgi?id=MP:0010292
